# negative regulation of T cell activation

Organism: Mus musculus
Source: Gene Ontology annotations
Aspect: biological process
Evidence codes: IBA biological aspect of ancestor; IDA direct assay; IEA electronic annotation; IMP mutant phenotype; ISO sequence orthology; ISS sequence or structural similarity

Any process that stops, prevents, or reduces the frequency, rate or extent of T cell activation.

Genes annotated directly (28):
- Cblb (Cbl proto-oncogene b): involved in, ISS; ISO
- Cd274 (CD274 antigen): acts upstream of or within, ISO | involved in, IEA; ISO
- Csk (c-src tyrosine kinase): involved in, IMP PMID:12612075
- Ctla4 (cytotoxic T-lymphocyte-associated protein 4): involved in, ISS; ISO
- Dusp22 (dual specificity phosphatase 22): acts upstream of or within, IMP PMID:24714587
- Dusp3 (dual specificity phosphatase 3 (vaccinia virus phosphatase VH1-related)): involved in, IBA; ISO
- Fgl1 (fibrinogen-like protein 1): involved in, IDA PMID:30580966; IBA; ISO
- Gpnmb (glycoprotein (transmembrane) nmb): involved in, IEA; ISO
- Il4 (interleukin 4): acts upstream of or within, IDA PMID:18997793
- Il4i1 (interleukin 4 induced 1): involved in, ISS; ISO
- Ildr2 (immunoglobulin-like domain containing receptor 2): involved in, IDA PMID:29431694; IEA; ISO
- Jak3 (Janus kinase 3): involved in, IMP PMID:9498750
- Lag3 (lymphocyte-activation gene 3): acts upstream of or within, IDA (negatively regulates T cell activation) PMID:12421911 | involved in, IDA PMID:12209638; IDA PMID:30580966; IDA PMID:35413245; IDA PMID:35761082; 4 more
- Laptm5 (lysosomal-associated protein transmembrane 5): involved in, IMP (part of helper T cell; part of spleen) PMID:18619870
- Lax1 (lymphocyte transmembrane adaptor 1): involved in, IBA; IEA; ISO
- Pag1 (phosphoprotein associated with glycosphingolipid microdomains 1): involved in, IDA PMID:12612075; IEA; IBA
- Pdcd1lg2 (programmed cell death 1 ligand 2): involved in, IEA; ISO
- Peli1 (pellino 1): acts upstream of or within, IMP (negatively regulates T cell activation) PMID:21874024
- Pla2g2d (phospholipase A2, group IID): acts upstream of or within, IDA PMID:19564598
- Ptpn22 (protein tyrosine phosphatase, non-receptor type 22 (lymphoid)): involved in, IMP PMID:21044313; IBA; ISO
- Skint2 (selection and upkeep of intraepithelial T cells 2): acts upstream of or within, IDA (negatively regulates T cell activation) PMID:17339463
- Socs6 (suppressor of cytokine signaling 6): acts upstream of or within, IDA PMID:20007709
- Spn (sialophorin): acts upstream of or within, IMP PMID:9645617
- Tgfb1 (transforming growth factor, beta 1): acts upstream of or within, IMP (negatively regulates T cell activation) PMID:12646629
- Tigit (T cell immunoreceptor with Ig and ITIM domains): acts upstream of or within, IMP PMID:21199897; ISO | involved in, IEA; IBA; ISO; ISS PMID:19011627
- Tnfaip8l2 (tumor necrosis factor, alpha-induced protein 8-like 2): acts upstream of or within, IMP (negatively regulates T cell activation) PMID:21963221 | involved in, IBA
- Ufl1 (UFM1 specific ligase 1): involved in, IMP PMID:38377992; IEA; ISO
- Vtcn1 (V-set domain containing T cell activation inhibitor 1): acts upstream of or within, IDA PMID:15585831 | involved in, IEA; ISO

Genes annotated directly: involved in, ISO (4):
- Gimap5 (GTPase, IMAP family member 5)
- Cd80 (CD80 antigen)
- Gimap3 (GTPase, IMAP family member 3)
- Cd86 (CD86 antigen)

Genes annotated directly: involved in, ISS; IEA; ISO (5):
- Ctsg (cathepsin G)
- Pdcd1 (programmed cell death 1)
- Cbl (Cbl proto-oncogene)
- Fyn (Fyn proto-oncogene, Src family tyrosine kinase)
- Ptpn11 (protein tyrosine phosphatase, non-receptor type 11)

Genes annotated directly: acts upstream of or within, ISO (6):
Fbxo38, Klhl22, Mapk3, Prkaa1, Usp5, Ywhag

Further genes annotated to more specific terms (103):
Dapl1, Bmp4, Shh, Irf1, Glmn, Ceacam1, Vsig4, Itch, Tnfrsf21, Nrarp, Ascl2, Foxp3, Zc3h8, Rag2, Tarm1, Cd69, Hfe, Twsg1, Btn2a2, Il20rb, Il4ra, Hspb1, Lgals3, Ifnb1, Smad7,
Slfn1, Ptpn6, Tnfrsf14, Cd300a, Zfp35, Runx3, Zc3h12a, Arg2, Cd24a, Dlg1, Mad1l1, Rc3h2, Scgb1a1, Hmgb1, Clec4g, Gli3, Tbx21, Nfkbid, Tmem131l, Il2, Cd74, Pla2g5, Zfp608, Lgals9, Anxa1,
Prdx2, Socs1, H2-Aa, Erbb2, Cebpb, Hlx, Sftpd, Tnfsf4, Il2ra, Vsir, Cd44, Fgl2, Prnp, Arg1, Xcl1, Pawr, Havcr2, Scrib, Adora2a, Bcl6, Zc3h12d, Socs5, Pla2g2f, Dtx1, Cd276,
Pde5a, Ndfip1, Lgals1, Stat5a, Casp3, Rc3h1, Pf4, Runx1, Lrrc32, Marchf7, Crtam, Dlg5, Tnfsf18, Foxj1, Mdk, Prkar1a, Slc4a2, Cdkn2a, Loxl3, Ihh, Btla, Ido1, Sdc4, Cbfb, Gnrh1,
Zbtb7b, Ripor2, Ptpn2

Identifier: GO:0050868
Synonyms: down regulation of T cell activation; down-regulation of T cell activation; downregulation of T cell activation; negative regulation of T lymphocyte activation; negative regulation of T-cell activation; negative regulation of T-lymphocyte activation
Parent terms: is a regulation of T cell activation; is a negative regulation of lymphocyte activation; is a negative regulation of leukocyte cell-cell adhesion
Regulates: negatively regulates T cell activation
Child terms with annotated genes: negative regulation of T cell proliferation (72); negative regulation of T cell differentiation (55); negative regulation of alpha-beta T cell activation (51); negative regulation of establishment of T cell polarity (1); negative regulation of T cell activation via T cell receptor contact with antigen bound to MHC molecule on antigen presenting cell (2)
